# GOBP_PROTEIN_FOLDING

Organism: Homo sapiens
Source: MSigDB 2026.2.Hs, GO biological process

protein folding

Members (228):
PPIL3, ATPAF2, CCT8L2, CSNK2A1, HSPA6, NMNAT3, CDC123, DNAJB14, COX19, CHORDC1, PPIAL4F, PFDN1, FKBP1A, RP2, NPPA, PPIL1, HSPA1B, DNAJA4, PPIC, ANP32E, TBCC, AHSP, ERO1A, NFYC, ZPR1,
HSP90B1, FKBP5, ST13, DNAJC5, NUDCD3, ENTPD5, NPPB, HSPA4, POFUT3, HSPA5, PBDC1, FKBP6, TCP1, TBCD, NUDCD2, APLF, PDCL2, APCS, CRTAP, HSP90AB1, TSC1, PPIL2, TOR1A, GRN, HSP90AB4P,
RIC3, MESD, TXNDC5, ARL2, PDIA4, PPIH, LONP1, RIC8A, SERPINH1, SDHAF4, PPIAL4A, CCT2, WIPF1, PPIB, PDIA2, GAK, TBCE, DNAJB8, HSP90AA2P, PPIAL4H, TBCA, CCT8, QSOX1, GRPEL2, HSP90B2P,
PEX19, FKBP10, HSPBP1, HSPA1A, CLGN, CRYAB, PPIE, ATF6, HSPA1L, KHSRP, PET100, P4HB, COA3, LMAN2L, MKKS, DNAJB12, FKBP8, HSPB6, PDIA6, CLU, FKBP1C, PPIAL4D, HSP90AB3P, DNAJA1, HSP90AA5P,
HSP90AB2P, ZMYND10, AHSA1, DNLZ, HSPA13, SNRNP70, HSPA2, DNAJA2, HSPD1, SDF2, CALR, ERP44, PPIG, BAG3, HSPA9, ERP29, CCT3, QSOX2, CDC37L1, PFDN6, POFUT2, ERP27, DNAJB4, CLPX, PPIA,
NAA10, RUVBL2, NKTR, PDCD5, NGLY1, PDRG1, PFDN2, CMC1, RANBP2, COX14, DNAJC18, CCDC47, PDIA5, DNAJA3, WDR83OS, HDAC4, DNAJB1, MPDU1, METTL21A, SDF2L1, MOGS, CCT6B, TUBA1A, ALG12, BAG5,
AHSA2P, CALR3, DNAJC4, CCT8L1P, GRPEL1, HSPA8, DNAJB7, CRYAA, CD74, SELENOF, DNAJB5, AGR2, DNAJB2, SACS, TELO2, TTC4, PDCL3, P3H1, PFDN4, DNAJC25, HSP90AA1, VBP1, DNAJB13, SIL1, PFDN5,
UNC45B, RIC8B, DNAJC10, LYRM7, BAG1, PTGES3, NUDC, BAG2, CWC27, ENGASE, BAG4, DNAJC7, TAPBP, UNC45A, PPID, PPIF, HSP90AA4P, DNAJB6, PPIAL4C, CCT5, DNAJC2, PDIA3, PTGES3L, HSPB1, DNAJC21,
CCT7, CCT6A, ERO1B, HSPA7, DNAJB11, HSPB2, LTBP4, HSPH1, DNAJC3, NPPC, TRAP1, HSPA4L, CANX, PPIAL4E, PDILT, FKBP9, HYPK, CCT4, CDC37, PPIAL4G, TTC1, HSPA14, UGGT1, DNAJC24, PSMD9,
FKBP4, FKBP1B, HSPE1

Exact source: GO:0006457
